# TPD52L3

Organism: Homo sapiens
Source: miEAA, miRTarBase mature

microRNAs (24):
hsa-miR-620, hsa-miR-6887-3p, hsa-miR-6846-5p, hsa-miR-3679-3p, hsa-miR-4283, hsa-miR-6795-3p, hsa-miR-525-5p, hsa-miR-1270, hsa-miR-6848-5p, hsa-miR-4437, hsa-miR-4683, hsa-miR-4303, hsa-miR-4796-3p, hsa-miR-1255b-2-3p, hsa-miR-29b-1-5p, hsa-miR-3180-5p, hsa-miR-4762-3p, hsa-miR-92a-3p, hsa-miR-520a-5p, hsa-miR-4446-5p, hsa-miR-6805-5p, hsa-miR-218-1-3p, hsa-miR-6826-3p, hsa-miR-6758-3p
